# Mouse Motor Cortex-class-GABAergic Neuron

Organism: Mus musculus
Source: Enrichr library Azimuth 2023
Set type: marker genes of a cell type
Resource: https://azimuth.hubmapconsortium.org/

Genes (9):
GM26905, Dlx6os1, Gad1, Gad2, Erbb4, Galntl6, Cntnap2, Kcnip1, Kcnmb2
